Transcription factor: TCF7L2 (transcription factor 7 like 2)
Species: Homo sapiens
Database: ChEA3 tissue library, pancreas
Content: genes co-expressed with the factor in samples of this tissue

Co-expressed genes (300):
PAK1, CTBP2, TRIOBP, MIER2, MARCKSL1, USP42, ITSN1, MOV10, CACNB3, BICRA, SMARCC2, CCDC120, PKDCC, TTYH3, ERBB3, RBM41, ZNF703, AC141586.5, SEMA4G, ZNF827, ARHGAP26, RNF44, MED25, AC093826.1, SRRM1,
SIGIRR, FGFRL1, GRTP1, SH3RF2, NAA60, CDK11B, NYNRIN, ZNF444, PHACTR4, PRICKLE3, BRD3, ACTMAP, BRD4, ZNF579, RABL6, FAM222B, INO80B, PROSER3, GALE, STXBP2, NBPF19, RESF1, SMARCA4, ZMYND8, HSPG2,
R3HDM2, SLC29A2, NBPF14, RSF1, DYNC2I1, CEP131, SOX9, DDAH2, FAM193A, RPGR, ENTPD8, TJP3, MPST, CGN, KLF5, PAQR8, MECOM, ZFPM1, INAVA, SF3A2, ZNF609, SLFN13, RP5-1041C10.3, CDK11A, NOL4L,
FBLIM1, CDC42EP5, ANKRD11, TMEM44, RP11-139K1.2, MED12, TSPAN14, ARHGEF16, CCDC150P1, F5, TCF3, SLC67A1, OTUD5, DOK4, ENO3, FCHO1, CCDC82, ISYNA1, TMC7, TMEM198B, IFT140, ARHGEF19, LPCAT4, SH3BP2, RTKN,
LIMK1, ZNF385A, RP11-83A24.1, MT-CO1, PRR12, INPPL1, MYRF, EHMT1, PERM1, ADAMTSL5, ZC3H13, ZBTB7A, KLF3P1, TNRC18, HOXC9, TMC4, MNT, FBXL12, ZFP36L2, GATA6, CTTNBP2NL, ARHGAP27, ARID4A, FAM111A, LRRC56,
RARA, SCAMP4, CCND1, SEPTIN9, CNOT3, RP11-560B16.5, PCGF2, RHBDF1, RTN4R, TCERG1, ZNF219, TOX3, SIPA1, CTD-2583A14.11, LGALS3, PRRT2, MGRN1, SSH3, TMEM92, PRR15, SH2D4A, NECTIN2, SIX5, STAP2, LA16C-13E4.3,
TCF7L1, ADAP1, RNASET2, GRIN2D, FBXL19, DHRS3, SP140L, C20orf96, CARD10, OFD1, RP11-253I19.4, CD163, SH3BP1, RP11-536C10.3, DENND3, LMO4, RP11-631M6.2, DCAF5, LZTS2, WFDC11, CAPN5, PLEKHG6, CARD11, KMT5C, NELFA,
EVPL, WASH3P, MAP3K11, BAIAP2L1, SLC7A7, ARID3B, SRC, ABCD4, UNC93B1, HMGA2, RAB25, CCDC191, PRAG1, WASH7P, RARS1P1, LRRC31, PLPP2, RAB34, PCYT2, PABPN1, TEAD3, PRR5, HSP90AB4P, AC092933.4, CTDSP1,
DUSP6, GFUS, ARHGAP39, CREB3L1, RP11-384K6.6, LYPLA2, RP3-405J10.2, ERICH1, FRMD4A, IGSF9, EPB41L1, NSRP1P1, CCDC142, RP11-731D1.3, AC007326.1, GCC2, ABHD11, PRPF38B, SPATA20, NADK, CTD-2179L22.1, TOP6BL, RTF1, MMP15, GOLGA6L5P,
EFNA2, SAMD10, KRT8P39, PIK3C2B, PRKCD, SMAD6, ATAD5, SPHK2, KMT2B, IWS1, AKAP1, MAP2K7, ZNF532, ZNF205, UPF3AP3, NHSL3, AC073052.1, SLC16A4, AC009977.1, PPARG, SHKBP1, MARK2, MAPK7, AC138645.2, RFX1,
CEACAM1, NRG3, VSIG10L, HMGB1P24, SIRT6, ZNF341, MIS18BP1, EFHD2, RNPEPL1, ABCD1, SLC68A2P, LIMD2, SETD5, ARHGEF2, CCAR1, PDCL3P6, NUMB, ZC3H3, RPL5P4, HSF1, CCDC14, RBBP8NL, RBPMS, ACIN1, EPHB4,
NBPF10, PHETA1, MPND, CORO2A, MTA1, SPINK9, MAGI3, POLR3DP1, TRAF4, UGT2A1, TP53I11, CYTH2, GRIPAP1, AC004953.1, IGHEP2, PROCA1, ESRP2, DDX11, PHF12, PRR5-ARHGAP8, HMGN1P15, LMTK3, NHS, BOD1L1, ARID1A
